pinch
Homo sapiens, Harmonizome dataset GeneRIF Biological Term Annotations

Set type: biological term
Association: gene-biological term associations from literature-supported statements describing functions of genes
Measurement: association by literature curation

Genes (11):
- CLDN1 (claudin 1)
- FAS (Fas cell surface death receptor)
- ILK (integrin linked kinase)
- LGALS9 (galectin 9)
- LIMS1 (LIM zinc finger domain containing 1)
- LIMS3 (LIM zinc finger domain containing 3)
- MAPT (microtubule associated protein tau)
- NCK2 (NCK adaptor protein 2)
- OCLN (occludin)
- RAB11A (RAB11A, member RAS oncogene family)
- VEGFA (vascular endothelial growth factor A)
